# chromosome condensation (GO:0030261)

Organism: Saccharomyces cerevisiae
Source: YeastEnrichr library GO Biological Process 2018
Set type: genes annotated to a Gene Ontology biological process

Genes (18):
- ULP2 (SUMO protease ULP2)
- SCC2 (cohesin-loading factor complex subunit SCC2)
- CSM1 (Csm1p)
- TOP1 (DNA topoisomerase 1)
- TOF2 (Tof2p)
- SCC4 (cohesin-loading factor complex subunit SCC4)
- HMO1 (Hmo1p)
- YCS4 (condensin subunit YCS4)
- YCG1 (condensin subunit YCG1)
- BRN1 (condensin subunit BRN1)
- SMC4 (condensin subunit SMC4)
- MCD1 (kleisin alpha)
- PDS5 (sister chromatid cohesion factor PDS5)
- LRS4 (Lrs4p)
- SMC2 (condensin subunit SMC2)
- ECO1 (Eco1p)
- FOB1 (replication fork barrier binding protein FOB1)
- HHO1 (histone H1)
